# Bone Resorption (GO:0045453)

Organism: Homo sapiens
Source: Enrichr library GO Biological Process 2026
Set type: genes annotated to a Gene Ontology biological process
Resource: http://www.geneontology.org/

Genes (9):
IL7, TPP1, SRC, PTH, ACP5, GPR55, RAB3D, ZNF675, PTK2B
